# 1-acylglycerol-3-phosphate o-acyltransferases (AGPAT)

Organism: Drosophila melanogaster
Source: FlyBase gene groups

Members (4):
- Agpat1 (1-Acylglycerol-3-phosphate O-acyltransferase 1)
- Agpat2 (1-Acylglycerol-3-phosphate O-acyltransferase 2)
- Agpat3 (1-Acylglycerol-3-phosphate O-acyltransferase 3)
- Agpat4 (1-Acylglycerol-3-phosphate O-acyltransferase 4)

Identifier: FBgg0001060
Parent terms: subgroup of Lysophospholipid acyltransferases (LPLAT)
